intracellular distribution of mitochondria
Danio rerio, Gene Ontology annotations

Any process that establishes the spatial arrangement of mitochondria within the cell.

Identifier: GO:0048312
Synonyms: mitochondria positioning within cell; mitochondrion positioning within cell
Parent terms: is a mitochondrion distribution
Aspect: biological process
Evidence codes: IBA biological aspect of ancestor; ISS sequence or structural similarity

Genes annotated directly (3):
- cluha (CLUH binding protein of NUMT mRNA a): involved in, ISS; IBA
- cluhb (CLUH binding protein of NUMT mRNA b): involved in, IBA
- dnm1l (dynamin 1L): involved in, IBA
